# Lake Et al.Science.In2:Brain

Organism: Homo sapiens
Source: Enrichr library CellMarker Augmented 2021
Set type: marker genes of a cell type
Resource: http://biocc.hrbmu.edu.cn/CellMarker/

Genes (103):
ABI2, ACBD7, ADGRV1, AKAP6, AMER2, ANK2, ATCAY, ATRNL1, B3GALT1, CACNA1B, CADPS, CCDC141, CDH8, CELF4, CLASP2, CLVS2, CNTNAP5, CSRNP3, CTNNA2, CTNNA3, DDX25, DGKB, DLG2, DNAJC18, DYNC1I1,
EFR3B, EIF4E, ERC2, FAT3, FBXL2, FER, FGF12, FGF13, FRMD5, FRRS1L, FZD3, GABRA1, GABRB3, GABRG2, GAD2, GPR137C, GPR149, GRID2, GRIN2B, GRM1, GRM3, HCN1, HOMER1, IFT81, IL1RAPL1,
INTU, KCTD16, KIF1B, KIF3A, KLHL7, LRRC49, LRRC9, LRRTM3, LRRTM4, MAGI2, MAP1B, MCF2L2, MGAT4C, NAV3, NDRG4, NME7, PCDH11X, PCDH15, PCDHA10, PEX5L, PGAP1, PLEKHA5, PPP1R1C, PRKAA2, PTPN5,
RBFOX1, RIMS2, RPS6KA6, SCN1A, SCN3B, SLC17A6, SLC24A2, SLC7A11, SLCO1A2, SPHKAP, SRRM4, ST8SIA3, STRIP2, STXBP5L, SYNPR, SYT14, SYT16, TACR3, TMEM132B, TRPM3, TTLL7, TUNAR, UBE3A, UNC13A, UNC79,
USP46, WNK3, ZNF483
